# mrna cap binding complex

Organism: Homo sapiens
Source: Harmonizome dataset GO Cellular Component Annotations 2015
Set type: cellular component

Any protein complex that binds to an mRNA cap at any time in the lifetime of the mRNA. (Gene Ontology, GO_0005845)

Genes (12):
AGO2, CYFIP1, EIF4E, EIF4E1B, EIF4E2, EIF4E3, FMR1, NCBP1, NCBP2, PIWIL1, RAMAC, RNMT

Link: http://amigo.geneontology.org/amigo/term/GO:0005845
